# Endometriosis of uterus

Organism: Homo sapiens
Source: DisGeNET, all sources
Class: Disease or Syndrome

Score 0.1 to 0.3 (1):
MUC16

Score below 0.1, mostly text-mined (153):
ESR1, PGR, BCL2, PIK3CA, ANXA2, CYP19A1, IL6, CXCL8, IL10, MMP9, MT-CO2, PIK3CB, PIK3CD, PIK3CG, PTGS2, VEGFA, MTCO2P12, AMH, CD68, COMT, CRH, CTNNB1, CYP2B6, F3, FGF2,
GPER1, HOXA10, MMP2, NOS3, PAK1, PTEN, CCL2, STAT3, TIMP2, TNF, CXCR4, STIP1, ACTA1, AKT1, ALOX5, RHOA, CCK, CD34, ENTPD2, CDK2, CDKN2A, CEBPB, CGA, CNR2, CCN2,
CUX1, CYP1A1, CYP17A1, DNMT3A, DNMT3B, DUSP6, LPAR1, EFNB2, EGR1, EPHB2, EPHB4, EZH2, FGF1, FOXO1, GABPA, GALT, MSTN, LPAR4, GSTM1, GSTM2, HCLS1, HGF, HOXA11, HPRT1, IFNG,
IGFBP1, CCN1, IL1B, IL2RB, IL17A, ILK, EIF3E, LCN2, LIF, LIFR, LPA, MET, MLH1, MME, MMP1, MMP7, MSH2, NFE2L2, NGF, NGFR, NHS, NINJ1, NOTCH1, PAPPA, PRKN,
PECAM1, MAPK1, MAPK3, PRL, RELA, ROCK1, CXCL12, SELL, SOD2, SPP1, SYT1, TBX1, TCF3, ZEB1, TGFB1, TGM2, TLR4, TNFRSF1B, VWF, KHSRP, BECN1, EBAG9, LPAR2, ROCK2, MED12,
PAK4, TCFL5, PSIP1, HECW1, LPAR3, SIGLEC7, IL37, PDCD4, NDUFA13, TUG1, GKN1, LPAR5, GORASP1, IL25, WNK1, MUL1, IL33, CRB3, IL17F, FMNL2, CBLL2, IL31, MIR10B, MIR17, MIR21,
MAP3K2-DT, LINC-ROR, PERCC1

UMLS: C0341858
